Organism: Rattus norvegicus
Source: Alliance of Genome Resources disease annotations
Evidence codes: IEA electronic annotation

Associated genes (1):
- Pts (6-pyruvoyl-tetrahydropterin synthase): implicated via orthology, IEA based on PTS (Hsa), Pts (Mmu)

Disease: BH4-deficient hyperphenylalaninemia A
A tetrahydrobiopterin (BH4)-deficient hyperphenylalaninemia that is characterized by hyperphenylalaninemia, depletion of the neurotransmitters dopamine and serotonin, and progressive cognitive and motor deficits that has material basis in autosomal recessive inheritance of mutation in the gene encoding 6-pyruvoyl-tetrahydropterin synthase (PTS) on chromosome 11q23.1.
Identifier: DOID:0090106
Synonyms: 6-pyruvoyl-tetrahydrobiopterin synthase deficiency; 6-pyruvoyl-tetrahydropterin synthase deficiency; HPABH4A; Hyperphenylalaninemia, BH4-Deficient, Type A; Hyperphenylalaninemia due to 6-pyruvoyltetrahydropterin synthase deficiency; PTS Deficiency
Parent terms: is a autosomal recessive disease; is a tetrahydrobiopterin (BH4)-deficient hyperphenylalaninemia; is a phenylketonuria
